GO term: Lsm1-7-Pat1 complex
Species: Canis lupus familiaris
Database: Gene Ontology annotations
Description: A conserved, heteroheptameric, cytoplasmic protein complex composed of Lsm1, Lsm2, Lsm3, Lsm4, Lsm5, Lsm6, Lsm7, and Pat1, or orthologs thereof, that shows a strong binding preference for oligoadenylated RNAs over polyadenylated RNAs. May bind further associated proteins. Facilitates the deadenylation-dependent decapping of mRNA in the P-body thereby regulating mRNA decay and subsequent degradation by the 5' to 3' pathway.
Identifier: GO:1990726
Parent terms: is a Sm-like protein family complex
Aspect: cellular component
Evidence codes: IBA biological aspect of ancestor; IEA electronic annotation

Genes annotated directly (3):
- A0A8I3MYH2: part of, IBA
- LSM3 (LSM3 homolog, U6 small nuclear RNA and mRNA degradation associated): part of, IBA
- LSM7 (LSM7 homolog, U6 small nuclear RNA and mRNA degradation associated): part of, IEA

Genes annotated directly: part of, IBA; IEA (5):
- LSM5 (LSM5 homolog, U6 small nuclear RNA and mRNA degradation associated)
- LSM1 (LSM1 homolog, mRNA degradation associated)
- A0A8I3NSG4
- LSM2 (LSM2 homolog, U6 small nuclear RNA and mRNA degradation associated)
- A0A8I3PWT6
